Opisthorchiasis
Homo sapiens, Enrichr library Rare Diseases GeneRIF Gene Lists

Set type: genes associated with a disease
Resource: https://www.ncbi.nlm.nih.gov/gene/about-generif

Genes (32):
ANXA1, CD44, COL1A1, CXCL8, CYP2A6, CYP2E1, FN1, IL6, IL6R, LGALS1, MARCKS, MFGE8, MIR122, MIR141, MIR21, MIR670, MIR885, MMP7, MTA1, MTHFR, NFKB1, NOS3, OSBP2, OSBPL7, PDCD4,
PDGFA, PRKAR1A, PTPRA, SERPINA1, SKI, SOCS5, TLR4
